ZRSR2P1 (Homo sapiens): relations recorded in curated interaction databases

ZRSR2P1 interacts with JMJD6 (IntAct/BioGRID) [PMID 28514442]; KIF1B (IntAct) [PMID 32814053]; MFAP1 (IntAct) [PMID 32296183]; RAD18 (BioGRID) [PMID 31076518]; RBM17 (IntAct/BioGRID) [PMID 28514442, 33961781]; REP15 (IntAct/BioGRID) [PMID 32296183]; SRRM4 (IntAct/BioGRID) [PMID 32296183]; U2AF2 (IntAct/BioGRID) [PMID 32296183]; ZCRB1 (IntAct/BioGRID) [PMID 28514442, 33961781]; ZRSR2 (IntAct/BioGRID) [PMID 26186194, 28514442, 32296183, 33961781].